# Orf virus ORF056 RNA polymerase subunit RPO147

Organism: Homo sapiens
Source: Enrichr library Virus-Host PPI P-HIPSTer 2020
Set type: human proteins that interact, or are predicted to interact, with a virus or viral protein
Resource: http://phipster.org/

Genes (12):
NSF POLR2B POLR2J POLR2J2 POLR3A POLR3H PTK2 PTK2B RAD23B SESN1 SQSTM1 SYNC
